Organism: Homo sapiens
Source: Harmonizome dataset Pathway Commons Protein-Protein Interactions
Set type: interacting protein
Association: protein-protein associations from low-throughput or high-throughput protein-protein interaction data
Measurement: association by data aggregation

Genes (46):
ACSL4 ATG16L1 ATG16L2 ATG3 ATG5 BECN1 BRCC3 CALM1 CDC42EP1 CLPB CNN3 DFFA EDAR EIF3G GYG1 GYS1 HECTD1 IGHA1 IGKV1-5 IQGAP2 KIF5B MAP3K7 MDH1 NUP160 PASK
PCDH18 PIK3C3 PIK3R4 PPP2R2D PTPRA RGPD4 RUBCN RUBCNL SH3GLB1 SPTLC1 TAB2 TECPR1 TGFBRAP1 TOP2B TRAF2 TRAF5 TRAF6 UVRAG VPS18 VPS33A WDR6

Gene set: EDARADD
EDAR-associated death domain. This gene was identified by its association with ectodermal dysplasia, a genetic disorder characterized by defective development of hair, teeth, and eccrine sweat glands. The protein encoded by this gene is a death domain-containing protein, and is found to interact with EDAR, a death domain receptor known to be required for the development of hair, teeth and other ectodermal derivatives. This protein and EDAR are coexpressed in epithelial cells during the formation of hair follicles and teeth. Through its interaction with EDAR, this protein acts as an adaptor, and links the receptor to downstream signaling pathways. Two alternatively spliced transcript variants of this gene encoding distinct isoforms have been reported. [provided by RefSeq, Jul 2008] (NCBI Entrez Gene Database, 128178)
Link: http://www.ncbi.nlm.nih.gov/gene/128178
